Organism: Homo sapiens
Source: ChEA3, Enrichr query co-occurrence library
Content: the 300 genes that most often appear with the factor in gene lists submitted for enrichment analysis

Co-occurring genes (296):
ZNF737 ZNF486 ZNF43 ZNF253 ZNF493 ZNF93 ZNF91 EGR1 ZNF429 ZNF85 PXDN ZNF682 ZNF681 ZNF506 FGFR1 LRIG1 NCOA3 ZNF714 AURKB ZNF107 ZNF254 ZNF675 ZNF528 ZNF680 ZNF677
ZNF708 ZNF135 ZNF117 ZNF208 SMIM29 ZNF141 ZNF667 ZNF92 VCAN HOOK2 ZNF138 ZNF577 DLEC1 ZNF90 PCDHB16 TCF7L2 ARHGAP42 CXCL10 ZNF738 ZNF430 HOOK1 POLR1G ZNF100 ZNF273 ZNF844
IFI44L RIPOR2 CCND2 ZNF439 ZNF83 BCL11A ZNF492 CHD6 THBS1 ABCB1 RORA ANK3 ZNF431 SGK3 ZNF793 SERPINB8 ZIK1 DMD PDE4D ZNF415 CHEK2 RNF125 NFIB ZNF578 DSEL
TC2N POLR1B MELTF PKN1 PDPK1 CYP1B1 ZNF257 SLC2A3 PIK3R1 ZNF880 ITM2C PLXDC2 MLF2 ZNF608 PAG1 SYT11 AKR1B1 ARID5B TMT1A PTP4A3 FZD9 EDIL3 ST6GAL1 ZNF585A ZNF468
ZNF320 PLPPR3 DDR2 AFF3 TGFBR3 FOS IGFBP5 TSC22D3 TP53INP1 ZNF470 NEGR1 TXNIP ZFP14 LPP ZNF568 ZNF610 ZNF542P ZNF788P PDE4B ZSCAN18 POPDC1 ZNF585B CYBRD1 LPAR1 BHLHE40
AKAP12 ZNF300 SLIT2 EMB RNF213 PRKCSH ATP8A1 IFITM1 IFIT1 TRPS1 PPP1R9A CADPS2 ADM DUSP12 PIGU UTRN ZBTB20 ZNF33A ZNF649 ZNF471 OAS1 ZNF814 ZNF347 CREBRF SLFN13
ZNF595 CXCR4 NFIA ZNF594 ZNF607 AHNAK CELSR1 ZNF718 MAP1B KIF5C KIT INPP5F ZNF14 ZNF529 NBEA JUN ABLIM1 ZNF678 CPED1 ZNF350 PDE4DIP NAP1L3 FGD4 DSG2 ZNF717
CENPF CFH FNBP1L CPA4 ABCA1 SORL1 IFI6 DST FMO4 VSIG2 OAS2 SGK1 SRGN GJD3 MYLK EPCAM SEMA6A SLC39A10 PLCB1 DCLK1 ZNF483 XYLT1 ENPP2 PMAIP1 ZNF780B
SULF2 HDAC9 ALCAM ZNF813 ZFP82 HOOK3 AHR BASP1 DUSP5 LIFR NIBAN1 MGAT4A ZNF331 FN1 SH3BGRL2 SALL2 SORBS1 LCOR ZNF600 ZNF69 DPP4 TSPYL5 NEURL1 NEDD4L ZNF441
BCL2 FAM135A SLCO4C1 FRY SCIN KIF20B ZNF772 ZNF721 HHAT CD36 FAM169A ST3GAL6 MAN1A1 PBX1 NR4A2 GASK1B PGM2L1 DPYSL2 ZFP3 ST6GAL2 ZFP36L2 DPYSL3 ARL4C FLVCR1 CNKSR3
DCN CPM ATXN1 ADD3 ZNF33B ZNF426 ARFGEF3 PTPRS COLEC11 RGS2 FOXO1 LGALS13 GBP4 CREB5 HERC5 FOXP1 PEG10 XK SLFN5 SELENOP IFIT3 ZNF615 EFNA2 IFI44 MYADM
CD24 EFEMP1 RHOBTB3 NFKBIZ ZNF502 ZNF559 ZNF845 ZNF519 ACACB CNTNAP2 SYTL2 NR3C2 INPP4B BIRC3 ZNF711 PTPRM FKBP5 VAV3 GBP2 RBM47 CXCL12

Transcription factor: ZNF626 (zinc finger protein 626)
